Organism: Homo sapiens
Source: ChEA3 tissue library, skin
Content: genes co-expressed with the factor in samples of this tissue

Co-expressed genes (300):
RP11-417N10.5, SMPD4, RUSC2, RP11-155G14.1, TMEM203, SYDE1, SSBP4, DMAP1, UNC45A, RP11-76E16.2, ANKRD34A, MRPL20P1, STK40, PXMP2, LRRC41, POP7, PABPC1P9, PQBP1, GMCL2, FBXL12, RP11-366M4.17, ATP5PDP3, RPL13P6, AC007325.3, AC023491.1,
CLIC4P3, NHERF2, RPL19P13, RP11-601I15.1, EVI5L, ATOH8, HIBADH, HNRNPA1P13, RP11-72H11.1, MRPL57, ZNF865, RPL21P40, RP5-882O7.1, POLR3H, RP11-402L1.12, RRAS, SNAPIN, RAB11FIP5, SURF4, SPHK1, SWI5, BTF3P10, ZNF582, CTC-458A3.1, CTC-550B14.1,
RPL36AP55, LIN7B, MBD3, SLC39A13, TMEM184B, PPP1R18, DAPK3, CEND1, CDK2AP2, GLIS2, CSK, TMX4, CCDC85B, AC073476.1, ARMC6, MLLT1, RPS24P13, ELK1, RP11-270L13.1, MAP2K3, CDK11B, PCBP4, UBE2Q2P8, RP11-313I2.6, RP11-139E19.2,
SH2B1, RP11-934B9.3, GNA11, FKBP4P1, LRFN3, MTCO2P17, AC019129.1, RP11-95I19.1, RCC1L, UBE2J2, KEAP1, MRPL57P3, GNAI2, AKT1S1, SLC25A11, PALM2AKAP2, WDR25, WDR82P1, TMEM250, VASN, SF3B4, BCAR1, ZYX, BAX, SLC2A10,
TSPAN4, RP4-713B5.2, PCOLCE, RIC8A, TMEM200B, EPN1, AURKAIP1, COPZ2, TFE3, TGFBR3L, PPP5C, TRIOBP, RPL19P11, SH3BP5L, CYP2F1, ZNF696, CTC-232H10.1, SLC52A2, TXNL4A, RP1-127B20.4, ARHGDIA, IL17RA, RP13-258O15.1, CERCAM, TSR3,
FKRP, ATG101, MMP24OS, B4GALT2, FBRS, MGAT1, AC073264.10, CD151, CHPF2, MBOAT7, VAT1, CHMP1A, RPL10AP3, ADAM1A, RP11-55K22.2, DPH1, TSSC4, RP11-1109M24.14, NAGLU, ATP5F1D, C11orf24, C1orf122, SCYL1, AC138623.1, MTCO1P17,
ZBTB45, B3GALT6, PRMT5, RELL2, CAVIN3, LASP1, ZNF787, CTA-215D11.4, IKBKG, CALHM2, CHST3, UBXN6, ZNF579, YKT6, TGFB1I1, EHD1, MAP2K2, FLOT1, BTBD6, SDF4, SH3GL1, DDA1, RP11-463O9.1, SCAMP4, MED16,
SIRPA, GNA12, SYNC, PDLIM7, ELOBP4, AC021016.7, SCAF1, YJU2, DMPK, PPP1R35, HM13, AP2A1, RP11-269C4.1, UROS, ELAC2, DMWD, DAP, HGS, RSL24D1P6, HOMER3, SPHK2, TPI1P4, SLC16A3, RTL8C, SRF,
ATF5, MEX3D, PIP5K1C, FAAP100, CUEDC1, MAF1, ARMC5, PCYT2, UBTD1, FJX1, PRCC, NPDC1, CTC-512J14.1, WDR45BP1, GNB2, RP11-681N23.1, TNFRSF12A, RAB5C, CACTIN, TNFRSF1A, EHD2, SORBS3, GRINA, MAP1S, FKBP8,
GJD3, DRAM1, PPP1R37, LZTS2, RGMB, FAM53A, SLC12A4, CHPF, PCGF2, MKRN6P, LRFN4, TRIR, DRAP1, GABARAP, ACADS, CTB-50L17.10, PRKACA, MGAT4B, NCLN, IRAK1, RP11-54D18.4, YIPF2, AHSA1, MGRN1, ERGIC1,
ZNF76, CDC42EP1, KLF16, AP001258.5, SHKBP1, ZNF428, PPP4C, RBM42, C1orf216, BRF1, RAB35, STX10, TADA3, MXRA7, SZRD1, RRBP1, AC008753.3, LMF2, FZR1, ZC3H7B, CENPB, ZNF358, ZNF653, TRNP1, TBCB,
CKAP4, PEA15, SART1, SLC38A12, LOXL1, SHC1, RALY, PNPLA6, CYB5R3, ANOS2P, CAVIN1, DHX37, NIBAN2, ARHGAP17, POFUT2, LRWD1, MPG, MYO1C, ABL1, CEBPB, BCL7C, PDAP1, GS1-309P15.4, NPPB, E2F4

Transcription factor: ZNF668 (zinc finger protein 668)
